# Charcot-Marie-Tooth disease axonal type 2O

Organism: Rattus norvegicus
Source: Alliance of Genome Resources disease annotations
Evidence codes: IEA electronic annotation

A Charcot-Marie-Tooth disease type 2 that has material basis in heterozygous mutation in the DYNC1H1 gene on chromosome 14q32.

Associated genes (1):
- Dync1h1 (dynein cytoplasmic 1 heavy chain 1): implicated via orthology, IEA based on DYN1 (Sce), DYNC1H1 (Hsa), Dync1h1 (Mmu)

Identifier: DOID:0110175
Synonyms: autosomal dominant Charcot-Marie-Tooth disease type 2O; Charcot-Marie-Tooth disease, axonal, autosomal dominant, type 2O; Charcot-Marie-Tooth neuropathy, axonal, type 2O; CMT2O
Parent terms: is a Charcot-Marie-Tooth disease type 2; is a autosomal dominant disease
